amidase activity
Macaca mulatta, Gene Ontology annotations

Catalysis of the reaction: a monocarboxylic acid amide + H2O = a monocarboxylate + NH4+.

Identifier: GO:0004040
Synonyms: acetamidase activity
Parent terms: is a hydrolase activity, acting on carbon-nitrogen (but not peptide) bonds, in linear amides
Child terms with annotated genes: asparaginase activity (2)
Aspect: molecular function
Evidence codes: IBA biological aspect of ancestor

Genes annotated directly (1):
- LOC708660 (fatty-acid amide hydrolase 1): enables, IBA

Further genes annotated to more specific terms (2):
- ASPG (asparaginase)
- ASRGL1 (asparaginase and isoaspartyl peptidase 1)
